Organism: Nakaseomyces glabratus CBS 138
Source: Gene Ontology annotations
Aspect: molecular function
Evidence codes: IEA electronic annotation

Genes annotated directly (1):
- CAGL0K08932g: enables, IEA

GO term: guanosine binding
Binding to guanosine.
Identifier: GO:1905108
Parent terms: is a purine ribonucleoside binding
